Gene set: Water
Species: Homo sapiens
Database: Harmonizome dataset HMDB Metabolites of Enzymes
Description: An inorganic hydroxy compound that has formula H2O. (Chemical Entities of Biological Interest Ontology, CHEBI_15377)
Link: http://www.hmdb.ca/metabolites/HMDB02111
Set type: metabolite
Association: protein-metabolite associations by manual literature curation
Measurement: association by literature curation

Genes (1126):
ADH1A, ATP13A2, YTHDC2, KATNA1, PLOD3, AGMO, CA12, PPM1G, DDX11L8, NOS3, DDX18, PRDX4, GDA, PADI4, MGAM, FUCA1, KATNAL2, MOCOS, CHD9, GNE, DUSP18, UGT1A5, ACO2, GAA, CHD7,
AQP4, PDE6C, TREH, USP15, USP37, ATP6V1E1, DNM1L, DUSP12, PLA2G4F, UROC1, GMDS, ATP1A3, DDX20, PHYKPL, COX8C, KATNAL1, OPA1, DUSP10, MCM2, ATP6V0D1, USP3, UGT2B11, CYP2C18, FTH1, ADH7,
PLCB1, AQP1, EPHX1, ENTPD3, CDC25C, PNPLA8, ACY1, COX7B, ATP10A, PTPN12, DDX55, MAN1A2, CYP4F12, QSOX2, DDX56, MTM1, PPM1F, ATP6V1A, RNGTT, USP2, ATP6V0C, INO80, GPX4, APOBEC3C, PRODH,
NPPB, ATP11B, RRM1, MICAL1, PCBD1, ACOT7, AMDHD1, PLCH1, NT5C3A, ATP5F1E, DUSP23, HMBS, CYP4F22, DDX51, SMPD3, ATP13A4, PTPN4, PFKFB4, UGT1A4, UGT1A1, ALDH3B1, USP11, PTPRH, NUDT2, PLD2,
PFKFB2, ATP6V1B1, APOBEC3H, ACYP1, CTDSP1, RECQL, CDA, USP28, FXN, ENO3, LIPG, GLB1, PXYLP1, PADI3, PDE6B, EYA1, RIGI, ATP7A, PHOSPHO1, FMO5, NAGLU, PDE6A, UGT2B28, MOV10L1, PHLPP2,
LGALS13, INPP4A, ATP5PO, CNDP1, ENTPD2, IFIH1, MTMR4, FHIT, USP25, MFN1, USP47, ERCC2, USP14, DDX6, PLA2G4D, FMO2, NUDT9, MTMR2, ACER3, DHX8, FBH1, USP33, MPO, SNRNP200, WRN,
IMPDH1, ATP6V1B2, USP13, CYP2R1, PTPN11, AOC3, CYP4A11, FUCA2, DHX35, ADH6, PCYOX1, COX5B, VKORC1, AQP2, SGPP2, PAFAH1B3, DMGDH, DDX19B, LHPP, CES5A, PIPOX, MTHFD2L, DDX60, ERCC6L, PDXP,
ENTPD5, STS, PGAM1, ENO1, ENPP3, ATP9B, MTMR3, GART, PLPP4, MTHFD2, CYP2A7, GTF2F2, APOBEC3A, ATP1A2, TWNK, DDX11, CTDSP2, PLAAT3, DDX46, DUSP1, CTDNEP1, FH, LIPF, PDE8A, ATP5PF,
ANPEP, PNKP, CDKN3, ACP2, PTRH1, PPP1CB, RPP14, USP29, TIGAR, DUSP29, DCPS, ATP6V0A4, PGLYRP4, NOS2, IMPA1, PDE6H, USP7, MCM7, ALLC, OGA, DUSP21, GSTA4, NTPCR, LIPE, MSRA,
LPO, PTPRS, MICAL3, NUDT4, PPM1H, PTPN21, ALAD, DUSP16, PTPRD, IDUA, ALDH1L1, TPO, CYP2A13, HYAL4, ATP8B2, PDE1A, ADA2, CYP1A1, ALDH7A1, UGT1A7, PTPRJ, PNPLA6, FMO6P, DUSP9, ABHD10,
HACD2, AGMAT, BPGM, CYP11B1, PRDX6, PLA2G10, GPX3, PLA2G4B, PDE8B, VPS4B, DUSP7, DUSP22, HEXB, UGT2B7, COX4I2, ALDH1B1, COX7A2L, DHX36, ASCC3, SGPP1, PPP3CC, PPP3CA, INPPL1, GSTA1, DDX27,
GGT3P, DUT, COX4I1, SYNJ2, SUOX, USP40, CHI3L1, CYP39A1, PTPRC, MOV10, CYP24A1, CYP4A22, CYP3A5, ATP6V1G2, USP46, CPS1, DOLPP1, DDX49, VNN1, ATP2B2, XDH, USP51, CYP21A2, NEU1, STAMBP,
USP42, CMBL, GUF1, PDP1, PDE3A, ARSL, PPP5C, ADH5, TXNRD3, NT5C, GPX1, DDX4, MCM9, PPM1K, TH, MAN1C1, CA13, APOBEC3G, ENTPD4, ATP1A1, GPX8, MAT1A, VCP, DDX12P, PON2,
ETNPPL, ACYP2, FAHD1, MRPL58, PSPH, ATP7B, G6PC2, PTPRA, MCM5, ENPP2, CYP27A1, KYAT1, PPM1B, UPB1, CA8, SSH1, UGT1A3, UGT1A10, G6PC3, PPP6C, CYP4B1, PLA2G2E, MAOB, AFMID, CYLD,
DDX17, ALDH3B2, HPSE2, MTMR7, CYP3A4, ALDH1L2, GGT7, HYAL1, PNPLA2, GGT2P, LCT, PPP2CB, LPIN1, DHX15, TYR, DDX31, DDX39A, DDO, PGAM4, DDX10, MICAL2, UROS, DHX37, PTRHD1, VPS29,
ARSA, PNLIPRP2, AOC2, GSTK1, PLCH2, SCD5, DCP2, PGLYRP3, NEU2, GGT5, AMDHD2, PTPN9, CDC14B, PAFAH2, PLCD4, HACD1, MTMR6, AGA, SMOX, APIP, SEPSECS, RUVBL2, MAN2A2, BRIP1, MCM8,
COX8A, ACHE, DDX21, LOX, USP30, PRDX1, PPP3CB, CFTR, PTP4A1, MCM6, PGP, PPEF1, CYP4F8, CYP4F2, AQP3, H6PD, MGST2, ACOT8, PDP2, TDRD9, ADAT1, AMY1A, MAN1A1, GSTM1, UGT2A1,
PDE4A, ANXA3, DNM2, USP21, PIP4P1, PLA2G4A, GLA, ATP6V0E2, EFL1, DDX23, TXNRD1, DNAJC6, SI, ENTPD6, CYP2E1, THEM5, INPP5E, COX7B2, OPLAH, HYAL3, PGAM2, GGCX, PTPN22, ALDH3A1, SPAM1,
EIF4A3, PHOSPHO2, ALPL, BST1, NAGPA, CYP51A1, PGLYRP2, INPP5B, ATP2B3, SIAE, PPP2R3B, MFN2, USP9X, GPCPD1, DUSP13B, PTPRG, MCM3, GSTA5, SDS, CYP27B1, ILKAP, QSOX1, CA14, FAH, USP16,
FIGNL1, LYZL1, PTPN6, ACER2, PLA2G4E, DUSP3, PNLIPRP1, CHIA, ADPRH, PLD1, DHX58, ATP5F1A, UGT1A6, MOGS, PNPLA4, ATP6V0A2, DDX42, LPIN3, ACY3, TRPT1, ACOT12, PCBD2, MCM4, PTPRF, CYP3A7,
PFKFB1, DNM1, SSH3, TXNRD2, AMY2B, PLA2G3, CYP11A1, ENPP1, CHD8, CES1, GSTM3, ATP13A1, APOBEC3F, ENO2, PPT2, PRUNE1, NAV2, PLA2G12B, PAFAH1B1, PLA2G2A, GDE1, DCTPP1, PLCD3, PPEF2, NIT2,
IDS, PFAS, APOBEC3D, GBA1, PLA2G2F, ENPP7, PADI2, CHD1, MGST1, CYP3A43, PNLIPRP3, IGHMBP2, PDE5A, PRDX5, DOHH, GANAB, G6PC1, MGST3, NUDT11, PLA2G7, PLA2G1B, AGL, PDE10A, PDE11A, CYP4X1,
HPSE, COX6B2, HAGHL, DDX43, EPM2A, RUVBL1, CD38, BLM, NT5C2, NUDT1, ABHD12, LTA4H, UGDH, CYP2C9, TUFM, SMPD4, NT5C1A, PTPDC1, INPP5K, TCIRG1, CYP2U1, ADPRM, DDX3X, GSTT2B, PTEN,
SEPHS2, PLCB3, PAM, PLCG2, ATP6V1G3, PLAAT2, COX7C, PXDNL, GSTA2, ALPI, CYP11B2, INPP5A, CDC25A, THTPA, AASDH, PTS, CHIT1, HACD4, DDX52, ATP6V0E1, DUSP19, IMPDH2, NUDT14, DNA2, PLPP2,
SYNJ1, GBA3, ATP6V1D, ATP5PB, PTPRQ, UGT1A8, UGT2B17, CLC, CYP4F11, ARSB, PPM1L, LYPLA1, FAAH2, HAGH, GPLD1, PTGS1, PPTC7, GSTO2, HELQ, DDX3Y, AADAC, PXDN, FASN, EPHX2, COQ6,
CA9, ALPP, NANS, IL4I1, SSH2, ACP1, NEU4, UGT2B15, GSTM5, HELB, ATIC, ATP6V1H, DUSP28, THEM4, PTGS2, ALDH2, PNLIP, ATP10D, ASAH1, CH25H, PLCE1, PDF, GGT1, GLS, ADA,
FMO3, BPNT1, PTPN7, DDX28, EEF1A2, MDP1, DDX24, GNPDA1, TGDS, PDE4D, NUDT5, ATP2A3, COX6A1, USP6, DHX57, UGT2A3, SEPHS1, PPP1CC, DDX39B, PAOX, COX6B1, GPX6, DUSP6, PLCZ1, ATP11C,
GLUD2, ASPA, PPM1E, DHX29, GSTO1, SARDH, LPL, MIOX, UGT2B10, SGSH, OCRL, DCTD, PTPRK, PTPRU, CYP2B6, KMO, CDC25B, ATP4B, ACP7, USP35, TPTE2, USP9Y, GALNS, UGT2B4, ATP5MC3,
SHMT2, BPNT2, ACOT2, CA7, CYP1A2, CYP2D6, DNM3, ATP8B3, PLPP3, NSDHL, PON1, HIBCH, ASPDH, CYP1B1, MAT2A, MGLL, USP20, ACOT1, PTP4A2, MAN2B2, HACD3, ACO1, HSD17B7, ALDH5A1, ACP3,
AMPD3, PTPN20, PGLYRP1, RPAP2, CES2, FBP1, NOS1, PDE4C, USP22, ATP1A4, FTMT, CTH, NUDT12, PTP4A3, LOXL2, ATP1B1, GSTZ1, CYP7B1, ALDH1A3, AMT, INPP1, UBASH3B, DBH, MAN2B1, ACOX2,
PDE9A, CTPS2, ATAD2, GFM1, OLA1, PGAM5, CA5B, RRM2B, MAN1B1, ATP5PD, PPP2CA, GSTM2, CDC14C, NANP, DUSP14, ADH1C, GDPD2, CA1, PNPLA3, NUDT16, CYP19A1, DDAH1, UBLCP1, PLCG1, LYPLA2,
CHD4, ALDH4A1, SCLY, ATP1B4, GBA2, CNP, CYP2C19, LAP3, ENTPD1, DDX41, PDE2A, PLA2G12A, MTREX, CYP2A6, COX7A1, DAO, CA3, ACP6, PNPO, ENOPH1, SSU72, MOCS2, PTPRB, PDE3B, GSTM4,
PPM1A, ARG2, CDC14A, USP10, AUH, GSTA3, ITPA, ACOT4, ALDH9A1, IMPA2, NADSYN1, AHCYL1, ASNS, PLPPR4, GMPS, PDE1C, PPP1CA, PON3, KYNU, FBP2, PLA2G2D, PIF1, PHPT1, COX6A2, PPM1D,
PPM1M, ATP2C1, INPP4B, GSTT2, PLCB4, NSF, IRGC, DHX34, CA5A, AHCY, AMY2A, PLPP1, HDDC3, DUSP26, DDAH2, DHX16, ATP9A, GCH1, DUSP8, NAGA, NUDT18, DUSP5, DDX54, GLUD1, PDE4B,
ENTPD8, PTPN1, CYP2C8, GSTT1, CA2, RGN, PTPN5, ARG1, ASAH2B, MAN2A1, ASPG, AMPD2, ATP6V1E2, SMPD1, GSTP1, ATP12A, ATP8A1, TPTE, PIGL, CBS, ALDH3A2, PHLPP1, ATP2B1, NT5C3B, ATP5MC1,
PPAT, RAD54L2, APOBEC3B, HFM1, RPE65, ECHS1, AHCYL2, ADH4, PPA1, BTD, DHX33, CHD1L, DPYS, PLA2G6, EEF2, CHD5, CYP2S1, PTRH2, EHHADH, ATP6V1C1, COX6C, ASAH2, EPX, MTHFD1L, ATP2B4,
CA4, PPOX, ALDH1A1, CHD6, USP5, ALDH6A1, PLPPR3, DHX32, ACP5, PDE6G, PTPMT1, PLB1, USP4, PPP4C, BCO1, ATP5MF, ACE2, TRPM2, DDX25, MAT2B, PTPRT, ALPG, ASRGL1, ATP6V1G1, PPM1J,
NT5E, NUDT3, PDE1B, ACER1, DDX47, SMPD2, PRDX3, PTPN14, CS, EIF4A1, KYAT3, RTEL1, PLD4, DDX59, ATP5F1D, LIPC, ATP1B3, SQLE, CYP2F1, HYAL2, USP26, ATRX, ATP8B1, PLOD2, USP36,
PRDX2, ATP4A, PPME1, ESD, CANT1, ALOX5, HMOX2, HEXA, INPP5D, RRM2, RECQL5, GPX2, PTPRN, DHX38, SUPV3L1, FANCM, ATP11A, EIF4A2, HMGCS2, DUSP15, PTPRM, CTDP1, NUDT15, PPT1, EYA4,
USP32, PADI6, HADHA, ADH1B, VNN2, KL, MTMR1, NT5C1B, DDX50, BCHE, ERCC3, PTPRN2, RECQL4, CHD2, DDX60L, HSD17B4, MTHFD1, DHX30, COX10, CTPS1, ABHD6, PTPRE, CPOX, SHMT1, SC5D,
CP, PNPLA7, GPX7, CYP20A1, USP8, CHD3, DDX19A, ATP6V1F, PTPN18, AMPD1, HMGCS1, PLCD1, OLAH, MAOA, VPS4A, DUSP4, ATP6AP1, AASS, COQ7, CEL, CYP4Z1, ATP13A3, DQX1, G3BP1, PPM1N,
PAFAH1B2, TMEM86B, CAD, GGT6, COX7A2, ATP1B2, INPP5J, ATP8B4, GLS2, USP1, CYP4F3, CES3, CYP7A1, AOX1, NUDT10, MSMO1, HEXD, ARSD, PPA2, PLOD1, PLA2G4C, GALC, NT5M, PLA2G15, PDE6D,
GANC, PDE7B, SPAST, TPH1, VNN3P, DUSP2, EEF1A1, EYA3, HMOX1, CAT, ENPP6, DDX5, PIP4P2, MINPP1, USP38, CTDSPL, DHX40, PAH, ALDH1A2, TPH2, CHI3L2, AASDHPPT, L3HYPDH, PTPRR, CYP2J2,
LPIN2, PTPRO, PLCB2, CYP8B1, ATP6V0D2, UGT1A9, ATAD1, PLA2G5, GNS, BAAT, GFM2, CA6, PDE7A, GPX5, NAPEPLD, PTPN13, ATP5F1C, AICDA, PTPN3, PTPN2, AOAH, ACP4, PUDP, PADI1, LIPA,
FMO4, PTPRZ1, FAXDC2, GNPDA2, FMO1, AQP10, FAAH, EYA2, PLD3, CYP46A1, DHX9, SMARCAD1, ATP5ME, ATP6V1C2, DDX1, PGLS, ATP13A5, GUSB, PFKFB3, PTPN23, CYP17A1, PLPP5, DDX53, SCD, PLPPR2,
MOCS1
